Disease: Drug Allergy
Species: Homo sapiens
Database: DisGeNET, all sources
UMLS: C0013182
Class: Pathologic Function

Score 0.3 or more (35):
NAT2, ADORA1, ADORA2A, FASLG, ABCC2, CYP2C9, ACE, FCER1A, MS4A2, FCER1G, GSTM1, GSTP1, GZMB, HLA-B, HLA-DRB1, HNMT, HSPA1A, HSPA1L, IL4, IL10, IL13, LTC4S, MLN, PTGER3, PTGS1,
CCL11, CCL24, TAC1, TBXAS1, TNF, TNFRSF10A, POSTN, CYSLTR1, CYSLTR2, NLRP3

Score 0.1 to 0.3 (1):
- IL4R (interleukin 4 receptor)

Score below 0.1, mostly text-mined (1):
- TPT1 (tumor protein, translationally-controlled 1)
